Curated Gene Ontology annotations of one organism
Evidence codes: ISS sequence or structural similarity

NAD+ binding (molecular function, GO:0070403)
- hom (Homoserine dehydrogenase): enables, ISS

homoserine dehydrogenase activity (molecular function, GO:0004412)
- hom: enables, ISS

L-methionine biosynthetic process (biological process, GO:0071265)
- hom: involved in, ISS

L-threonine biosynthetic process (biological process, GO:0009088)
- hom: involved in, ISS

Organism: Methylobacillus glycogenes
